Organism: Homo sapiens
Source: miEAA, GO Annotations indirect mature

microRNAs (177):
hsa-miR-4252, hsa-miR-3613-3p, hsa-miR-4481, hsa-miR-1233-5p, hsa-miR-492, hsa-miR-5690, hsa-miR-30c-1-3p, hsa-miR-1289, hsa-miR-6729-3p, hsa-miR-532-3p, hsa-miR-6721-5p, hsa-miR-485-5p, hsa-miR-4793-3p, hsa-miR-4637, hsa-miR-6775-5p, hsa-miR-298, hsa-miR-548ay-3p, hsa-miR-3156-3p, hsa-miR-548al, hsa-miR-5189-5p, hsa-miR-182-5p, hsa-miR-155-3p, hsa-miR-6771-5p, hsa-miR-3180-3p, hsa-miR-193a-5p,
hsa-miR-6749-3p, hsa-miR-877-3p, hsa-miR-7162-5p, hsa-miR-6754-3p, hsa-miR-548t-3p, hsa-miR-7107-5p, hsa-miR-570-3p, hsa-miR-6837-3p, hsa-let-7c-3p, hsa-miR-16-5p, hsa-miR-148a-5p, hsa-miR-5006-5p, hsa-miR-4487, hsa-miR-6816-5p, hsa-miR-3139, hsa-miR-6731-5p, hsa-miR-6853-3p, hsa-miR-100-3p, hsa-miR-3664-5p, hsa-miR-4755-3p, hsa-miR-660-3p, hsa-miR-590-3p, hsa-miR-661, hsa-miR-371a-5p, hsa-miR-548az-5p,
hsa-miR-5193, hsa-miR-372-5p, hsa-miR-205-5p, hsa-miR-181a-5p, hsa-miR-6720-5p, hsa-miR-4478, hsa-miR-548e-5p, hsa-let-7g-3p, hsa-miR-192-5p, hsa-miR-4470, hsa-miR-3178, hsa-miR-7152-5p, hsa-miR-708-5p, hsa-miR-4649-3p, hsa-miR-6793-3p, hsa-miR-8085, hsa-miR-6864-5p, hsa-miR-5088-5p, hsa-miR-2467-3p, hsa-miR-1266-3p, hsa-miR-4731-5p, hsa-miR-3929, hsa-miR-6512-3p, hsa-miR-4635, hsa-miR-548t-5p,
hsa-miR-6827-3p, hsa-miR-885-3p, hsa-miR-26b-5p, hsa-miR-3148, hsa-miR-4677-5p, hsa-miR-1292-3p, hsa-miR-6892-3p, hsa-miR-6849-3p, hsa-miR-1827, hsa-miR-215-5p, hsa-miR-4797-5p, hsa-miR-4508, hsa-miR-5090, hsa-miR-5088-3p, hsa-miR-548aa, hsa-miR-302b-5p, hsa-miR-6746-5p, hsa-miR-6808-5p, hsa-miR-516a-3p, hsa-miR-4433a-3p, hsa-miR-7703, hsa-miR-548at-3p, hsa-miR-642a-5p, hsa-miR-2116-5p, hsa-miR-5003-5p,
hsa-miR-616-5p, hsa-miR-335-5p, hsa-miR-4442, hsa-miR-373-5p, hsa-miR-3180, hsa-miR-371b-5p, hsa-miR-6882-5p, hsa-miR-493-5p, hsa-miR-4721, hsa-miR-578, hsa-miR-7977, hsa-miR-4445-3p, hsa-miR-1234-3p, hsa-miR-6735-3p, hsa-miR-3196, hsa-miR-6893-5p, hsa-miR-302d-5p, hsa-miR-6126, hsa-miR-516b-3p, hsa-miR-15a-5p, hsa-miR-412-3p, hsa-miR-196a-3p, hsa-miR-219a-2-3p, hsa-miR-493-3p, hsa-miR-6792-3p,
hsa-miR-486-3p, hsa-miR-940, hsa-miR-4691-5p, hsa-miR-939-3p, hsa-miR-665, hsa-miR-4745-5p, hsa-miR-8485, hsa-miR-4667-3p, hsa-miR-6777-3p, hsa-miR-7159-3p, hsa-miR-759, hsa-miR-4722-5p, hsa-miR-3121-3p, hsa-miR-526b-5p, hsa-miR-30c-2-3p, hsa-miR-891b, hsa-miR-26b-3p, hsa-miR-7160-5p, hsa-miR-548as-3p, hsa-miR-6727-5p, hsa-miR-28-5p, hsa-let-7a-2-3p, hsa-miR-6860, hsa-miR-489-3p, hsa-miR-2276-5p,
hsa-miR-498-5p, hsa-miR-548ap-3p, hsa-miR-1285-3p, hsa-miR-508-5p, hsa-miR-612, hsa-miR-6884-5p, hsa-miR-1236-3p, hsa-miR-1470, hsa-miR-4742-3p, hsa-miR-103a-3p, hsa-miR-6788-5p, hsa-miR-181a-2-3p, hsa-miR-4685-3p, hsa-miR-340-3p, hsa-miR-6778-5p, hsa-miR-6878-5p, hsa-miR-4301, hsa-miR-22-5p, hsa-miR-21-5p, hsa-miR-4796-3p, hsa-miR-500b-3p, hsa-miR-212-3p, hsa-miR-766-3p, hsa-miR-3187-5p, hsa-miR-3685,
hsa-miR-4287, hsa-miR-1206

microRNA set: sex determination (GO:0007530)
